mitotic spindle pole body localization
Candida albicans SC5314, Gene Ontology annotations

A process in which a mitotic spindle pole body is transported to, or maintained in, a specific cellular location.

Identifier: GO:1990608
Synonyms: establishment and maintenance of spindle pole body localization
Parent terms: is a spindle pole body localization; is a mitotic cell cycle process
Child terms with annotated genes: mitotic spindle pole body insertion into the nuclear envelope (1)
Aspect: biological process
Evidence codes: IEA electronic annotation

Genes annotated directly (1):
- CAALFM_C104200CA (nucleoporin): acts upstream of or within, IEA
